Organism: Homo sapiens
Source: Probes & Drugs

Targets (8):
- LEF: biochemical pActivity 5.3
- TP53 (tumor protein p53): biochemical pActivity 4.7
- ALDH1A1 (aldehyde dehydrogenase 1 family member A1): biochemical pActivity 4.75
- TSHR (thyroid stimulating hormone receptor): biochemical pActivity 4.6
- RORC (RAR related orphan receptor C): biochemical pActivity 4.65
- AMPC: biochemical pActivity 4.3
- LMNA (lamin A/C): biochemical pActivity 4.6
- HTT (huntingtin): biochemical pActivity 6.3

Compound: PD230225
